# ZKSCAN5 (zinc finger with KRAB and SCAN domains 5)

Organism: Homo sapiens
Source: ChEA3 tissue library, fibroblast
Content: genes co-expressed with the factor in samples of this tissue

Co-expressed genes (300):
RP11-278L15.4 RP1-169K13.3 MICOS10P2 MTCO3P7 DUTP7 RP11-126F18.2 MTND4P9 CHD8 AC005539.2 RP1-315G1.1 MTCO3P15 CISD1P1 AC011998.2 MTND4P25 ZNF736 RLIM RBM15 GPATCH2L ZBTB37 RP4-733B9.1 KRTAP5-10 RANBP2 DDX6 RNF169 NUFIP2
RPL7L1P4 NIP7P2 RP11-6B19.3 NDUFS1 MED13 CLASP2 RP5-1063M23.3 HAPSTR1 ZNF121 BIRC6 RALGAPA1 ZNF329 RP4-630J13.1 ZNF776 UBR5 ZNF562 SRGAP3 ADIPOR1P2 NUP58 B3GALNT2 SMCR8 SCAF8 RLF AL023806.1 MGA
RPL30P12 AGO3 ANAPC1 RP11-446P9.1 RNMT RP11-72B4.2 ZNF609 MATR3 DAP3P1 WDFY3 WAPL ZNF681 SMG1P1 PREPL TAOK1 NSD1 LRIG2 MIER3 AMBRA1 ICE1 NBAS DYRK1A POMK ZNF587 KCNIP4
EIF4B RMND5A RPS6KC1 USP32 RP11-44N12.4 RP11-564A8.8 KLF17 GRK3 RP11-316E14.2 RP4-633I8.3 RPSAP60 KIF1B AEN C5 ORC2 ANKRD17 UNC13B PANK3 RP11-99A14.1 ZNF8 NUP155 RPL21P23 SMG1 TCF20 FRYL
MAPKAPK5 TOMM70 CTD-2560C21.1 NEDD4 ZCCHC8 PLCG2 ATM RP11-267M23.6 AVL9 SF3B1 CCDC144A COA7 SPECC1 TLK2 RP11-382A20.3 ZC3H6 ZNF714 PTBP2 LRBA SP4 IRGQ CCDC125 LL22NC03-22A12.9 TRIM33 ZNF283
CYB5R4 ADNP2 CEP192 HECTD1 CAND1 SMCHD1 RP6-22P16.1 RP11-654E17.2 ZNF292 RBM22P3 FTO ZFAT BRWD1 RPL26P35 ZDBF2 CDK12 SYP TOGARAM1 RP3-348I23.3 SPEF1 ZNF844 ARHGEF33 AC004813.1 TSSC2 HERC1
CYCSP1 CFAP263 EDRF1 ZNF451 KPNA5 DNM1P51 POLQ ALMS1 INO80D CELF1 PTPN4 PANK2 L2HGDH NOPCHAP1 MIPOL1 RP11-385J1.3 RIF1 ZNF850 KMT2A HNRNPU CLTC ZNF551 PIK3C2A NRBF2P5 OGA
USP49 RP11-398J16.1 SPDYE4 ANGEL2 RPL17P2 UNC80 BBS9 LRP6 PCDHAC1 DHX9 DPY19L2P2 FEM1B BRIP1 ADGRG2 ACRBP SLF2 RP5-1041C10.3 GAPVD1 RBM12 HNRNPC KIAA1328 LMTK2 MTOR XRCC2 DICER1
DDHD1 TARS1 KLHL11 ZNF543 SMAD2 CHD2 POLR3A HERC2P10 TMEM45A IMMP1LP1 PLCXD2 POLR2B RSRC2 MED13L NRSN1 VNN3P HNRNPA1P24 UBR1 ACOT11 YOD1 AC091813.2 NLK XRCC5 SPG11 ZNF460
ASB3 LRRC61 ATP10B CFL1P7 ZNF43 GRAMD4P7 RC3H2 DIP2B ARFGEF1 SLC25A20P1 PRR14L DST PHC3 STK33 ASH1L BRAF ZBTB25 RP11-33I11.3 BRWD3 SH3GL3 TBC1D8B BLOC1S6 BPTF LRPPRC PCDHA4
RP11-161H23.10 MED9 XIAP KMT2C CCSAP JMJD1C MBD5 NUP153 INTS2 SETX ZNF134 CEP97 SETD2 VAV3 PDS5B ZDHHC20P1 CDK13 FAT3 GPBP1 VIRMA ZNF525 PPP4R2 FRK CTDSPL2 MORC4
ADAMTSL3 FAM241A SNTN ZNF813 PGM5P2 ZNF117 ZNF431 APC RNF4 AL136097.1 ZNF687 FAM228B HAUS1P2 SET HELB ZNF644 CEP350 KDM5B RP11-136I14.3 ZNF737 RP11-153M7.3 ARHGEF12 MAPK8 BLTP1 CTC-278L1.1
